Organism: Homo sapiens
Source: Harmonizome dataset Phosphosite Textmining Biological Term Annotations
Set type: biological term
Association: protein-biological term associations by occurrence of biological term in abstracts of publications describing phosphosite on protein
Measurement: association by text-mining

Genes (149):
- ADCY2 (adenylate cyclase 2)
- ADRB2 (adrenoceptor beta 2)
- AKT1 (AKT serine/threonine kinase 1)
- APBB1 (amyloid beta precursor protein binding family B member 1)
- ATF1 (activating transcription factor 1)
- ATF2 (activating transcription factor 2)
- ATM (ATM serine/threonine kinase)
- BARD1 (BRCA1 associated RING domain 1)
- BCL10 (BCL10 immune signaling adaptor)
- BTG2 (BTG anti-proliferation factor 2)
- CAMK2A (calcium/calmodulin dependent protein kinase II alpha)
- CASP1 (caspase 1)
- CCR5 (C-C motif chemokine receptor 5)
- CD300A (CD300a molecule)
- CDC25A (cell division cycle 25A)
- CDK1 (cyclin dependent kinase 1)
- CDKN1B (cyclin dependent kinase inhibitor 1B)
- CFL1 (cofilin 1)
- CHEK2 (checkpoint kinase 2)
- CLCN2 (chloride voltage-gated channel 2)
- CREB1 (cAMP responsive element binding protein 1)
- CRTC2 (CREB regulated transcription coactivator 2)
- CSF1R (colony stimulating factor 1 receptor)
- CSF3R (colony stimulating factor 3 receptor)
- DCP1A (decapping mRNA 1A)
- DUSP1 (dual specificity phosphatase 1)
- DUSP29 (dual specificity phosphatase 29)
- EGFR (epidermal growth factor receptor)
- EGR1 (early growth response 1)
- EIF2S1 (eukaryotic translation initiation factor 2 subunit alpha)
- ELK1 (ETS transcription factor ELK1)
- EPOR (erythropoietin receptor)
- EPRS1 (glutamyl-prolyl-tRNA synthetase 1)
- ERBB2 (erb-b2 receptor tyrosine kinase 2)
- ERBB3 (erb-b2 receptor tyrosine kinase 3)
- ESR1 (estrogen receptor 1)
- FBXW7 (F-box and WD repeat domain containing 7)
- FGFR2 (fibroblast growth factor receptor 2)
- FLNC (filamin C)
- FOS (Fos proto-oncogene, AP-1 transcription factor subunit)
- FOXO1 (forkhead box O1)
- FOXO3 (forkhead box O3)
- FUS (FUS DNA/RNA binding protein)
- GDI1 (GDP dissociation inhibitor 1)
- GEM (GTP binding protein overexpressed in skeletal muscle)
- GHR (growth hormone receptor)
- GRIA1 (glutamate ionotropic receptor AMPA type subunit 1)
- GRIN1 (glutamate ionotropic receptor NMDA type subunit 1)
- GSK3A (glycogen synthase kinase 3 alpha)
- GSK3B (glycogen synthase kinase 3 beta)
- H2AX (H2A.X variant histone)
- H3-3B (H3.3 histone B)
- H3C1 (H3 clustered histone 1)
- HTT (huntingtin)
- IER3 (immediate early response 3)
- IFNGR1 (interferon gamma receptor 1)
- IKBKB (inhibitor of nuclear factor kappa B kinase subunit beta)
- IRF8 (interferon regulatory factor 8)
- IRS1 (insulin receptor substrate 1)
- ITCH (itchy E3 ubiquitin protein ligase)
- ITGB1 (integrin subunit beta 1)
- JUN (Jun proto-oncogene, AP-1 transcription factor subunit)
- KCNJ1 (potassium inwardly rectifying channel subfamily J member 1)
- KIT (KIT proto-oncogene, receptor tyrosine kinase)
- LAT (linker for activation of T cells)
- LEPR (leptin receptor)
- LIMK1 (LIM domain kinase 1)
- LIMK2 (LIM domain kinase 2)
- MAP2K1 (mitogen-activated protein kinase kinase 1)
- MAP2K3 (mitogen-activated protein kinase kinase 3)
- MAP2K4 (mitogen-activated protein kinase kinase 4)
- MAP3K1 (mitogen-activated protein kinase kinase kinase 1)
- MAP3K3 (mitogen-activated protein kinase kinase kinase 3)
- MAPK1 (mitogen-activated protein kinase 1)
- MAPK14 (mitogen-activated protein kinase 14)
- MAPK3 (mitogen-activated protein kinase 3)
- MAPK8 (mitogen-activated protein kinase 8)
- MAPK9 (mitogen-activated protein kinase 9)
- MAPT (microtubule associated protein tau)
- MECP2 (methyl-CpG binding protein 2)
- MTOR (mechanistic target of rapamycin kinase)
- MYL12B (myosin light chain 12B)
- NBN (nibrin)
- NCSTN (nicastrin)
- NDRG1 (N-myc downstream regulated 1)
- NEDD4L (NEDD4 like E3 ubiquitin protein ligase)
- NFKBIA (NFKB inhibitor alpha)
- NOL3 (nucleolar protein 3)
- NOS2 (nitric oxide synthase 2)
- NOS3 (nitric oxide synthase 3)
- NPHS1 (NPHS1 adhesion molecule, nephrin)
- NR3C1 (nuclear receptor subfamily 3 group C member 1)
- NR4A1 (nuclear receptor subfamily 4 group A member 1)
- NTRK1 (neurotrophic receptor tyrosine kinase 1)
- PAK1 (p21 (RAC1) activated kinase 1)
- PIAS1 (protein inhibitor of activated STAT 1)
- PIK3CB (phosphatidylinositol-4,5-bisphosphate 3-kinase catalytic subunit beta)
- PIK3CG (phosphatidylinositol-4,5-bisphosphate 3-kinase catalytic subunit gamma)
- PIKFYVE (phosphoinositide kinase, FYVE-type zinc finger containing)
- PKN1 (protein kinase N1)
- PLA2G4A (phospholipase A2 group IVA)
- PLCG2 (phospholipase C gamma 2)
- POLR2A (RNA polymerase II subunit A)
- PPP1R12A (protein phosphatase 1 regulatory subunit 12A)
- PPP1R1B (protein phosphatase 1 regulatory inhibitor subunit 1B)
- PPP2R5B (protein phosphatase 2 regulatory subunit B'beta)
- PRKAA1 (protein kinase AMP-activated catalytic subunit alpha 1)
- PRKCD (protein kinase C delta)
- PRKCZ (protein kinase C zeta)
- PRLR (prolactin receptor)
- PTGES3 (prostaglandin E synthase 3)
- PTK2 (protein tyrosine kinase 2)
- PTK2B (protein tyrosine kinase 2 beta)
- PXN (paxillin)
- RAF1 (Raf-1 proto-oncogene, serine/threonine kinase)
- RELA (RELA proto-oncogene, NF-kB subunit)
- RELB (RELB proto-oncogene, NF-kB subunit)
- RICTOR (RPTOR independent companion of MTOR complex 2)
- RIOK2 (RIO kinase 2)
- RPS6 (ribosomal protein S6)
- RPS6KA3 (ribosomal protein S6 kinase A3)
- RPS6KB1 (ribosomal protein S6 kinase B1)
- RUNX2 (RUNX family transcription factor 2)
- S1PR1 (sphingosine-1-phosphate receptor 1)
- SCNN1A (sodium channel epithelial 1 subunit alpha)
- SCNN1B (sodium channel epithelial 1 subunit beta)
- SCNN1G (sodium channel epithelial 1 subunit gamma)
- SGK1 (serum/glucocorticoid regulated kinase 1)
- SGK2 (serum/glucocorticoid regulated kinase 2)
- SGK3 (serum/glucocorticoid regulated kinase family member 3)
- SLC12A3 (solute carrier family 12 member 3)
- SLC1A6 (solute carrier family 1 member 6)
- SLC2A4 (solute carrier family 2 member 4)
- SLC9A3 (solute carrier family 9 member A3)
- SMAD2 (SMAD family member 2)
- SMAD3 (SMAD family member 3)
- SRC (SRC proto-oncogene, non-receptor tyrosine kinase)
- SRF (serum response factor)
- STAT1 (signal transducer and activator of transcription 1)
- STAT3 (signal transducer and activator of transcription 3)
- STMN1 (stathmin 1)
- SYK (spleen associated tyrosine kinase)
- TP53 (tumor protein p53)
- UBTF (upstream binding transcription factor)
- VIM (vimentin)
- WNK1 (WNK lysine deficient protein kinase 1)
- WNK4 (WNK lysine deficient protein kinase 4)
- XRCC1 (X-ray repair cross complementing 1)
- ZFP36 (ZFP36 zinc finger CCCH-type)

Gene set: immediate-early-proteins
